# external sensory organ precursor cell IIa

Organism: Drosophila melanogaster
Source: Alliance of Genome Resources curated wild-type expression

Second-order precursor cell that develops from an external sensory organ precursor cell I. In the microchaete lineage, it divides to give rise to the tormogen cell and the trichogen cell of an external sensory organ (Gho et al., 1999; Hartenstein and Posakony, 1989). In the development of antennal olfactory sensilla, it produces two daughters, pOa and pOb, which each divide asymmetrically to produce the four types of support cell per sensillum (Endo et al., 2012; Chai et al., 2019).

Genes expressed here (4):
- neur (neuralized): (pupal stage P5(ii), in situ reporter) PMID:12606283
- sens (senseless): (embryonic stage 12, RNA in situ) PMID:10975525; (embryonic stage 11, RNA in situ) PMID:10975525
- insv (insensitive): (pupal stage, immunohistochemistry) PMID:21765394
- Su(H) (Suppressor of Hairless): (pupal stage, western) PMID:8674407

Identifier: FBbt:00005166
Synonyms: pIIa; SOPIIa
Parent terms: is a external sensory organ precursor cell
